# hsa-miR-6757-3p

Organism: Homo sapiens
Source: DIANA-TarBase v9

Targets supported by HITS-CLIP (97):
- GGA1 (golgi associated, gamma adaptin ear containing, ARF binding protein 1)
- CPEB2 (cytoplasmic polyadenylation element binding protein 2)
- MARK1 (microtubule affinity regulating kinase 1)
- ROBO2 (roundabout guidance receptor 2)
- MARCHF3 (membrane associated ring-CH-type finger 3)
- SLC25A46 (solute carrier family 25 member 46)
- NAA60 (N-alpha-acetyltransferase 60, NatF catalytic subunit)
- NSA2 (NSA2 ribosome biogenesis factor)
- KDM5C (lysine demethylase 5C)
- TNRC6C (trinucleotide repeat containing adaptor 6C)
- DNAJA1 (DnaJ heat shock protein family (Hsp40) member A1)
- WNK2 (WNK lysine deficient protein kinase 2)
- CALM1 (calmodulin 1)
- ENTPD6 (ectonucleoside triphosphate diphosphohydrolase 6)
- PTPRZ1 (protein tyrosine phosphatase receptor type Z1)
- ZFAND5 (zinc finger AN1-type containing 5)
- HARS2 (histidyl-tRNA synthetase 2, mitochondrial)
- RBM15B (RNA binding motif protein 15B)
- SINHCAF (SIN3-HDAC complex associated factor)
- LAMC3 (laminin subunit gamma 3)
- AKAP13 (A-kinase anchoring protein 13)
- FRY (FRY microtubule binding protein)
- SEPHS2 (selenophosphate synthetase 2)
- ENC1 (ectodermal-neural cortex 1)
- HSPD1 (heat shock protein family D (Hsp60) member 1)
- ZBED6 (zinc finger BED-type containing 6)
- CNTN1 (contactin 1)
- LRP1 (LDL receptor related protein 1)
- TP53INP1 (tumor protein p53 inducible nuclear protein 1)
- CLTCL1 (clathrin heavy chain like 1)
- DIP2B (DIP2 acetate--CoA ligase B (putative))
- VPS13B (vacuolar protein sorting 13 homolog B)
- KIF20B (kinesin family member 20B)
- EPHB1 (EPH receptor B1)
- BMPR2 (bone morphogenetic protein receptor type 2)
- RXRB (retinoid X receptor beta)
- GTF2IRD1 (GTF2I repeat domain containing 1)
- PRP4K (pre-mRNA processing factor kinase PRP4K)
- HES1 (hes family bHLH transcription factor 1)
- SPATS2 (spermatogenesis associated serine rich 2)
- CAMKV (CaM kinase like vesicle associated)
- DGKI (diacylglycerol kinase iota)
- ACTN1 (actinin alpha 1)
- SHISA2 (shisa family member 2)
- ARRDC3 (arrestin domain containing 3)
- HTT (huntingtin)
- LDB2 (LIM domain binding 2)
- KIF3C (kinesin family member 3C)
- PGM2L1 (phosphoglucomutase 2 like 1)
- YWHAZ (tyrosine 3-monooxygenase/tryptophan 5-monooxygenase activation protein zeta)
- ADGRL2 (adhesion G protein-coupled receptor L2)
- ARHGAP35 (Rho GTPase activating protein 35)
- TBL1X (transducin beta like 1 X-linked)
- GDI1 (GDP dissociation inhibitor 1)
- RABL6 (RAB, member RAS oncogene family like 6)
- RNF146 (ring finger protein 146)
- STMN2 (stathmin 2)
- MAP1B (microtubule associated protein 1B)
- PPP2R5B (protein phosphatase 2 regulatory subunit B'beta)
- ODC1 (ornithine decarboxylase 1)
- GRIN2B (glutamate ionotropic receptor NMDA type subunit 2B)
- TNKS (tankyrase)
- HEATR5B (HEAT repeat containing 5B)
- TRRAP (transformation/transcription domain associated protein)
- CADM2 (cell adhesion molecule 2)
- ZFHX4 (zinc finger homeobox 4)
- JPH4 (junctophilin 4)
- DDR1 (discoidin domain receptor tyrosine kinase 1)
- ADCY1 (adenylate cyclase 1)
- KPNB1 (karyopherin subunit beta 1)
- REV1 (REV1 DNA directed polymerase)
- RNF4 (ring finger protein 4)
- PDS5B (PDS5 cohesin associated factor B)
- USP12 (ubiquitin specific peptidase 12)
- SRRM2 (serine/arginine repetitive matrix 2)
- RNGTT (RNA guanylyltransferase and 5'-phosphatase)
- N4BP2 (NEDD4 binding protein 2)
- RBMXL1 (RBMX like 1)
- UBE4A (ubiquitination factor E4A)
- PCDH19 (protocadherin 19)
- FBXL17 (F-box and leucine rich repeat protein 17)
- CSMD1 (CUB and Sushi multiple domains 1)
- SDCBP (syndecan binding protein)
- CBX2 (chromobox 2)
- DST (dystonin)
- RAB5A (RAB5A, member RAS oncogene family)
- TET2 (tet methylcytosine dioxygenase 2)
- MTMR6 (myotubularin related protein 6)
- SETX (senataxin)
- THOC2 (THO complex subunit 2)
- SPAG9 (sperm associated antigen 9)
- KIDINS220 (kinase D interacting substrate 220)
- ENO2 (enolase 2)
- YWHAG (tyrosine 3-monooxygenase/tryptophan 5-monooxygenase activation protein gamma)
- MEF2C (myocyte enhancer factor 2C)
- SOX4 (SRY-box transcription factor 4)
- ARFIP1 (ARF interacting protein 1)
